Organism: Escherichia coli K-12
Source: Gene Ontology annotations
Aspect: biological process
Evidence codes: IDA direct assay; IEA electronic annotation; IMP mutant phenotype

Genes annotated directly (10):
- rutE (putative malonic semialdehyde reductase): acts upstream of or within, IMP PMID:20400551 | involved in, IDA PMID:20400551; IEA
- rutC (3-aminoacrylate deaminase): acts upstream of or within, IMP PMID:20400551 | involved in, IMP PMID:20400551; IEA
- rutB (ureidoacrylate amidohydrolase): acts upstream of or within, IMP PMID:20400551 | involved in, IDA PMID:20400551; IEA
- rutF (FMN reductase RutF): acts upstream of or within, IMP PMID:20400551 | involved in, IDA PMID:20400551; IEA
- preT (dihydropyrimidine dehydrogenase (NAD(+)) subunit PreT): involved in, IDA PMID:21169495
- rutG (pyrimidine:H(+) symporter): acts upstream of or within, IMP PMID:20400551
- ydfG (3-hydroxy acid dehydrogenase YdfG): acts upstream of or within, IMP PMID:20400551 | involved in, IDA PMID:20400551
- rutD (putative aminoacrylate hydrolase RutD): acts upstream of or within, IMP PMID:20400551 | involved in, IMP PMID:20400551; IEA
- preA (dihydropyrimidine dehydrogenase (NAD(+)) subunit PreA): involved in, IDA PMID:21169495
- rutA (pyrimidine monooxygenase RutA): acts upstream of or within, IMP PMID:20400551 | involved in, IDA PMID:20400551; IEA

Complexes and other annotated entities (1):
- NAD-dependent dihydropyrimidine dehydrogenase complex: involved in, IDA PMID:21169495

GO term: uracil catabolic process
The chemical reactions and pathways resulting in the breakdown of uracil, 2,4-dioxopyrimidine, one of the pyrimidine bases occurring in RNA, but not in DNA.
Identifier: GO:0006212
Synonyms: uracil breakdown; uracil catabolism; uracil degradation
Parent terms: is a pyrimidine nucleobase catabolic process; is a uracil metabolic process
